Gene list: RNA N6-methyladenosine methyltransferase complex
Species: Homo sapiens
Database: Harmonizome dataset GO Cellular Component Annotations 2023
Description: An mRNA methyltransferase complex that catalyzes the post-transcriptional methylation of adenosine to form N6-methyladenosine (m6A). In budding yeast, the MIS complex consists of Mum2p, Ime4p and Slz1p. In vertebrates, the complex consists of METTL3, METTL14 and WTAP. (Gene Ontology, GO_0036396)
Link: http://amigo.geneontology.org/amigo/term/GO:0036396
Set type: cellular component
Association: gene-cellular component associations from curated gene annotations
Measurement: association by literature curation

Genes (9):
- CBLL1 (Cbl proto-oncogene like 1)
- METTL14 (methyltransferase 14, N6-adenosine-methyltransferase non-catalytic subunit)
- METTL3 (methyltransferase 3, N6-adenosine-methyltransferase complex catalytic subunit)
- METTL4 (methyltransferase 4, N6-adenosine)
- RBM15 (RNA binding motif protein 15)
- RBM15B (RNA binding motif protein 15B)
- VIRMA (vir like m6A methyltransferase associated)
- WTAP (WT1 associated protein)
- ZC3H13 (zinc finger CCCH-type containing 13)
